# abolished protein phosphorylation during mating

Organism: Schizosaccharomyces pombe
Source: PomBase single-locus phenotype annotations

A cellular process phenotype in which theophosphorylation of one or more specific proteins, or of specific protein sites, does not occur during conjugation with cellular fusion.

Genes whose perturbation gives this phenotype (3):
- byr1 (MAP kinase kinase Byr1): byr1delta (deletion, Western blot assay) PMID:41844616
- ste4 (MAPK cascade adaptor protein Ste4): ste4delta (deletion, Western blot assay) PMID:41844616; ste4deltaRA (partial_amino_acid_deletion, Not assayed or wild type, Western blot assay) PMID:41844616
- ste7 (meiosis specific arrestin family membrane adaptor Ste7): sms1delta (deletion, Western blot assay) PMID:41844616; sms1deltaSBD (partial_nucleotide_deletion, Not assayed or wild type, Western blot assay) PMID:41844616

Identifier: FYPO:0008412
Parent terms: is a abolished protein phosphorylation
